regulation of neuromuscular junction development (GO:1904396)
Drosophila melanogaster, FlyEnrichr library GO Biological Process GeneRIF

Set type: genes linked to the term through PubMed papers that mention both

Genes (19):
- Acam (Androcam)
- bsk (basket)
- Cog7 (Component of oligomeric golgi complex 7)
- GlyRS (Glycyl-tRNA synthetase)
- hpo (hippo)
- ICA69 (Islet cell autoantigen 69 kDa)
- myo (myoglianin)
- Nlg4 (Neuroligin 4)
- Notum (notum)
- Nrx-1 (Neurexin 1)
- Rab1 (Rab1)
- Rab2 (Rab2)
- sau (sauron)
- Strip (Striatin interacting protein)
- tkv (thickveins)
- trc (tricornered)
- Ubx (Ultrabithorax)
- WASp (WASp)
- wg (wingless)
